Organism: Homo sapiens
Source: miEAA, NPInter mature

microRNAs (6):
hsa-miR-217-5p, hsa-miR-34c-3p, hsa-miR-6807-3p, hsa-miR-449a, hsa-miR-449b-3p, hsa-miR-34a-3p

microRNA set: TMEM246
